# mhc class i deficiency

Organism: Homo sapiens
Source: Harmonizome dataset DISEASES Text-mining Gene-Disease Association Evidence Scores
Set type: disease
Association: gene-disease associations from automated text-mining of biomedical literature
Measurement: association by text-mining

OMIM mapping confirmed by DO. [SN]. (Human Disease Ontology, DOID_0060009)

Genes (16):
TAP2, TAPBP, RPL34, RFXAP, RFX5, HLA-B, KLRC1, KLRD1, RFXANK, CXCL11, MICA, CD40, ANK1, TAP1, CD80, IL4
